Organism: Homo sapiens
Source: miEAA, NPInter mature

microRNAs (3):
hsa-miR-129-5p hsa-miR-892c-3p hsa-miR-409-5p

microRNA set: NONHSAG008214
